Disease: myofibrillar myopathy 5
Species: Rattus norvegicus
Database: Rat Genome Database disease ontology annotations
Description: A myofibrillar myopathy that has material basis in heterozygous mutation in the FLNC gene on chromosome 7q32.
Identifier: DOID:0080096
Synonyms: filamin C-related myofibrillar myopathy; filaminopathy; filaminopathy, autosomal dominant; MFM5; MFM, filamin C-related
Parent terms: is a autosomal dominant disease; is a myofibrillar myopathy
Evidence codes: ISO sequence orthology; ISS sequence or structural similarity

Genes annotated directly (2):
- Flnb (filamin B): ISO from ClinVar PMID:14991055; ISO from ClinVar PMID:16752402
- Flnc (filamin C): ISO from CTD; ISO from OMIM; ISO from ClinVar PMID:11977176; 3 more
